Cell type: Osteoprogenitor cell, Undefined
Species: Homo sapiens
Database: CellMarker 2.0
Cell Ontology: CL:0007010
Papers: Comparison of osteogenic differentiation capacity in mesenchymal stem cells derived from human amniotic membrane (AM), umbilical cord (UC), chorionic membrane (CM), and decidua (DC). Cell & bioscience 2019 (PMID 30792848)
Tissue: Undefined
Condition: normal

Marker genes (2):
- BMP-6: experiment (PMID 30792848)
- RUNX2 (RUNX family transcription factor 2): experiment (PMID 30792848)
